Disease: familial erythrocytosis 6
Species: Mus musculus
Database: Alliance of Genome Resources disease annotations
Description: A primary polycythemia characterized by high oxygen affinity hemoglobin and compensatory polycythemia that has material basis in heterozygous mutation in HBB on chromosome 11p15.4.
Identifier: DOID:0111632
Synonyms: beta-globin type erythrocytosis; beta-globin type polycythemia; ECYT6; erythrocytosis 6
Parent terms: is a primary polycythemia
Evidence codes: IEA electronic annotation

Associated genes (5):
- Hbb-b1 (hemoglobin, beta adult major chain): implicated via orthology, IEA based on HBB (Hsa)
- Hbb-b2 (hemoglobin, beta adult minor chain): implicated via orthology, IEA based on HBB (Hsa)
- Hbb-bh2 (hemoglobin beta, bh2): implicated via orthology, IEA based on HBB (Hsa)
- Hbb-bs (hemoglobin, beta adult s chain): implicated via orthology, IEA based on HBB (Hsa)
- Hbb-bt (hemoglobin, beta adult t chain): implicated via orthology, IEA based on HBB (Hsa)
